# spinocerebellar ataxia 2

Organism: Danio rerio
Source: Alliance of Genome Resources disease annotations
Evidence codes: IEA electronic annotation

An autosomal dominant cerebellar ataxia that is characterized by ataxia, bulbar palsy, peripheral neuropathy chorea and muscle atrophy, has material basis in mutation in the ATXN2 gene.

Associated genes (2):
- atxn2 (ataxin 2): implicated via orthology, IEA based on ATXN2 (Hsa), Atxn2 (Mmu)
- atxn2l (ataxin 2 like): implicated via orthology, IEA based on Atx2 (Dme)

Identifier: DOID:0050955
Synonyms: olivopontocerebellar atrophy 2; olivopontocerebellar atrophy, Holguin type; olivopontocerebellar atrophy II; OPCA2; SCA2; spinocerebellar ataxia, Cuban type
Parent terms: is a autosomal dominant cerebellar ataxia; is a olivopontocerebellar atrophy
